Organism: Homo sapiens
Source: Harmonizome dataset DisGeNET Gene-Phenotype Associations
Set type: phenotype
Association: gene-phenotype associations curated from genetic association studies
Measurement: genetic association by data aggregation from genome-wide association and other genetic association studies

Genes (17):
BRCA1 BRCA2 CDKN2A FKRP KRAS MC2R MRAP NNT PALB2 PALLD SMAD3 SMAD4 STAR STRN4 TK2 TP53 TXNRD2

Gene list: Chronic Fatigue
Subjective feeling of tiredness characterized by a lack of energy and motivation that persists for six months or longer. (Human Phenotype Ontology, HP_0012432)
Link: https://www.disgenet.org/browser/0/1/0/C0518656
